Organism: Homo sapiens
Source: Human Phenotype Ontology gene annotations

Genes with this phenotype in their diseases (16):
- ABCD1 (ATP binding cassette subfamily D member 1): Adrenomyeloneuropathy (ORPHA:139399, frequent)
- ANO10 (anoctamin 10): Adult-onset autosomal recessive cerebellar ataxia (ORPHA:284289, frequent)
- ATP13A2 (ATPase cation transporting 13A2): Kufor-Rakeb syndrome (ORPHA:306674, frequent); Kufor-Rakeb syndrome (OMIM:606693, 1/2)
- DARS2 (aspartyl-tRNA synthetase 2, mitochondrial): Leukoencephalopathy with brain stem and spinal cord involvement-high lactate syndrome (ORPHA:137898, occasional)
- DNAJC6 (DnaJ heat shock protein family (Hsp40) member C6): Atypical juvenile parkinsonism (ORPHA:391411, frequent)
- KIF1A (kinesin family member 1A): Autosomal spastic paraplegia type 30 (ORPHA:101010, very frequent); hereditary spastic paraplegia 30B (OMIM:620607, 3/3)
- KIF5A (kinesin family member 5A): Autosomal dominant spastic paraplegia type 10 (ORPHA:100991, frequent)
- LDB3 (LIM domain binding 3): Late-onset distal myopathy, Markesbery-Griggs type (ORPHA:98912, occasional)
- MT-ATP6 (mitochondrially encoded ATP synthase 6): MT-ATP6-related mitochondrial spastic paraplegia (ORPHA:320360, occasional)
- PI4KA (phosphatidylinositol 4-kinase alpha): hereditary spastic paraplegia 84 (OMIM:619621, 1/2)
- PODXL (podocalyxin like): Atypical juvenile parkinsonism (ORPHA:391411, frequent)
- RTN2 (reticulon 2): hereditary spastic paraplegia 12 (OMIM:604805, 3/3)
- SPAST (spastin): Autosomal dominant spastic paraplegia type 4 (ORPHA:100985, frequent)
- SYNJ1 (synaptojanin 1): Atypical juvenile parkinsonism (ORPHA:391411, frequent); early-onset Parkinson disease 20 (OMIM:615530, 1/2)
- VAMP1 (vesicle associated membrane protein 1): spastic ataxia 1 (OMIM:108600); Autosomal dominant spastic ataxia type 1 (ORPHA:251282, frequent)
- ZFYVE26 (zinc finger FYVE-type containing 26): Kjellin syndrome (ORPHA:100996, frequent)

Phenotype: Leg muscle stiffness
Identifier: HP:0008969
Parent terms: is a Abnormality of the musculature of the lower limbs; is a Muscle stiffness
